membrane fusion (GO:0061025)
Danio rerio, FishEnrichr library GO Biological Process 2018

Set type: genes annotated to a Gene Ontology biological process

Genes (30):
- mfn1b (mitofusin 1b)
- zgc:153993 (zgc:153993)
- afg3l2 (AFG3 like matrix AAA peptidase subunit 2)
- mxf (myxovirus (influenza virus) resistance F)
- ubxn2a (UBX domain protein 2A)
- mfn1a (mitofusin 1a)
- uso1 (USO1 vesicle transport factor)
- pld6 (phospholipase D family, member 6)
- usp30 (ubiquitin specific peptidase 30)
- si:dkey-32e23
- mxg (myxovirus (influenza virus) resistance G)
- gdap1 (ganglioside induced differentiation associated protein 1)
- miga1 (mitoguardin 1)
- miga2 (mitoguardin 2)
- mxa (myxovirus (influenza) resistance A)
- mfn2 (mitofusin 2)
- baxb (BCL2 associated X, apoptosis regulator b)
- si:ch1073-174d20
- mxb (myxovirus (influenza) resistance B)
- gdap1l1 (ganglioside induced differentiation associated protein 1 like 1)
- mxd (myxovirus (influenza virus) resistance D)
- si:dkeyp-110c12
- opa1 (OPA1 mitochondrial dynamin like GTPase)
- mxc (myxovirus (influenza virus) resistance C)
- mxe (myxovirus (influenza virus) resistance E)
- hace1 (HECT domain and ankyrin repeat containing E3 ubiquitin protein ligase 1)
- baxa (BCL2 associated X, apoptosis regulator a)
- dnm1l (dynamin 1L)
- nsfl1c (NSFL1 (p97) cofactor (p47))
- vps41 (VPS41 subunit of HOPS complex)
